Sacroiliac joint synovitis
Homo sapiens, Human Phenotype Ontology gene annotations

Inflammation of the synovial membrane of the sacroiliac joint.

Identifier: HP:0012449
Parent terms: is a Abnormal sacroiliac joint morphology

Genes with this phenotype in their diseases (1):
- PHEX (phosphate regulating endopeptidase X-linked): X-linked hypophosphatemia (ORPHA:89936, occasional)
